positive regulation of endothelial cell migration
Rattus norvegicus, Gene Ontology annotations

Any process that increases the rate, frequency, or extent of the orderly movement of an endothelial cell into the extracellular matrix to form an endothelium.

Identifier: GO:0010595
Parent terms: is a regulation of endothelial cell migration; is a positive regulation of cell migration
Regulates: positively regulates endothelial cell migration
Child terms with annotated genes: positive regulation of blood vessel endothelial cell migration (87); positive regulation of endothelial cell chemotaxis (16)
Aspect: biological process
Evidence codes: IBA biological aspect of ancestor; IDA direct assay; IEA electronic annotation; IMP mutant phenotype; ISO sequence orthology; ISS sequence or structural similarity

Genes annotated directly (11):
- Fgf2 (fibroblast growth factor 2): acts upstream of or within, ISO | involved in, IEA; ISO
- Rhob (ras homolog family member B): involved in, IEA
- Lcn2 (lipocalin 2): involved in, IDA PMID:25557118
- Nrp1 (neuropilin 1): involved in, IBA; IEA; ISO
- Adora2b (adenosine A2B receptor): involved in, IMP PMID:11882603
- Hif1a (hypoxia inducible factor 1 subunit alpha): involved in, IMP PMID:30052311
- Mir126b (microRNA 126b): involved in, IDA PMID:31964421
- Dicer1 (dicer 1 ribonuclease III): involved in, IMP PMID:23239824
- Abl1 (ABL proto-oncogene 1, non-receptor tyrosine kinase): involved in, IBA; IEA; ISO
- Mir107 (microRNA 107): involved in, IMP PMID:26294080
- Prox1 (prospero homeobox 1): acts upstream of, ISO

Genes annotated directly: involved in, ISS; ISO (7):
Emc10, Ets1, Fgf1, Fut1, Gpld1, Grn, Vegfa

Genes annotated directly: involved in, ISO (27):
- Agt (angiotensinogen)
- Akt1 (AKT serine/threonine kinase 1)
- Angpt1 (angiopoietin 1)
- Anxa3 (annexin A3)
- Bcar1 (BCAR1 scaffold protein, Cas family member)
- Bcas3 (BCAS3, microtubule associated cell migration factor)
- Bsg (basigin)
- Cripto (cripto, EGF-CFC family member)
- Egf (epidermal growth factor)
- Flt4 (Fms related receptor tyrosine kinase 4)
- Foxc2 (forkhead box C2)
- Gata3 (GATA binding protein 3)
- Itgb1bp1 (integrin subunit beta 1 binding protein 1)
- Kdr (kinase insert domain receptor)
- Mir199a2 (microRNA 199a-2)
- Mir21 (microRNA 21)
- Mir29a (microRNA 29a)
- Pik3cb (phosphatidylinositol-4,5-bisphosphate 3-kinase, catalytic subunit beta)
- Pik3cg (phosphatidylinositol-4,5-bisphosphate 3-kinase, catalytic subunit gamma)
- Plpp3 (phospholipid phosphatase 3)
- Ptk2b (protein tyrosine kinase 2 beta)
- Rac1 (Rac family small GTPase 1)
- Rin2 (Ras and Rab interactor 2)
- Sparc (secreted protein acidic and cysteine rich)
- Tek (TEK receptor tyrosine kinase)
- Wnt5a (Wnt family member 5A)
- Zfp580 (zinc finger protein 580)

Genes annotated directly: involved in, IEA; ISO (13):
Angpt4 Rras Tmem201 Smoc2 Calr Itgb3 Gfus Atoh8 Pdcd6 Gpi Pik3cd Foxp1 Thbs1

Genes annotated directly: involved in, ISS; IEA; ISO (4):
- Prkca (protein kinase C, alpha)
- Prkd1 (protein kinase D1)
- Prkd2 (protein kinase D2)
- Zc3h12a (zinc finger CCCH type containing 12A)

Genes annotated directly: acts upstream of or within, ISO (4):
- Adgra2 (adhesion G protein-coupled receptor A2)
- Ccbe1 (collagen and calcium binding EGF domains 1)
- Sash1 (SAM and SH3 domain containing 1)
- Wnt7a (Wnt family member 7A)

Further genes annotated to more specific terms (76):
Adam17 Akt2 Akt3 Alox12 Amot Amotl1 Anxa1 Atp5f1a Atp5f1b Cd40 Cib1 Fgf16 Fgf18 Fgfbp1 Fgfr1 Gab1 Gata2 Grem1 Hdac7 Hdac9 Hmgb1 Hmox1 Hspb1 Igf1 Igf2
Jcad Lgmn Map2k3 Met Mir101-2 Mir101a Mir10a Mir10b Mir126a Mir132 Mir135b Mir143 Mir146a Mir150 Mir200a Mir210 Mir221 Mir23a Mir27a Mir27b Mir296 Mir30a Mir31 Mir342 Mir487b
Mir499a Mirlet7f-1 Mirlet7f-1os Mirlet7f2 Nfe2l2 Nos3 Nus1 P2rx4 Pdgfb Pdpk1 Pik3c2a Plcg1 Plg Plk2 Ptgs2 Rhoj Sema5a Shh Sirt1 Sp1 Srpx2 Stat5a Tgfb1 Tgfbr3 Tmsb4x
Vegfc
